Organism: Homo sapiens
Source: ChEA3 tissue library, heart
Content: genes co-expressed with the factor in samples of this tissue

Co-expressed genes (300):
ERBB2, MMP15, MAGEF1, WDR6, NISCH, PFKP, HCN4, ADGRB2, IRX4, GATA4, EPHB3, MAGED2, EXTL3, PLD3, AKAP8L, DHRS13, FBXO46, RAVER1, DEAF1, COL18A1, ATP1A1, PGAM1, PRRT4, KLHDC3, PTOV1,
SPSB4, NEURL2, PTH1R, SLC26A11, TNNI1, ANXA6, MIR1915HG, PJA1, GATA5, PRXL2B, NT5C3B, ALDH4A1, TPI1, SMTNL2, HDAC6, NAA40, SUGP2, USP11, TMEM94, RTN4RL1, DHX30, ZNF512B, APBB1, SOX12, ABCA7,
OGDHL, PIGQ, DKKL1, ARHGAP45, PEMT, INPPL1, OBSL1, TLE6, FAM171A2, ZSCAN1, SORCS1, UBA1, EMILIN2, MATCAP1, PNMA8A, LBH, NAT14, RIMS3, EXOC7, PRRC2A, ENTREP1, SAMD10, AAMP, GPS1, IRF2BPL,
HK1, GJA3, HDAC5, PPP6R1, LRRN4, IFT140, MAN1C1, NKX2-5, STRN4, LRRC41, REPIN1, PAQR6, BRAT1, SCRIB, OTUB1, PYGO2, GABBR1, NRSN2, SLC25A5, TEAD3, LPCAT4, RHOT2, KIF26B, AKAP17A, BMP7,
TAF6, ANKRD16, SH3GLB2, FAAP100, ZNF775, LRFN1, PI4KA, ALDOA, MED24, PTDSS2, FGD1, LRRC75B, PACS2, PNMA8B, PRMT6, CABIN1, GPI, EZR, RADIL, TMEM132A, ARHGAP39, ICAM4, INTS1, MAPK8IP3, CORO7,
PAGR1, CPSF1, PRDM16, USP22, MEIS2, RASSF5, TAF6L, C1QTNF4, IRX2-DT, SMARCD3, SMARCB1, REEP6, ADAMTS13, COL11A2, BEX4, SUPT5H, PI4KAP2, COQ8B, PPP2R1A, UNC5CL, SORCS3, KIAA0319, EFNB3, MDK, PABPN1,
SPATC1L, TRMU, TRIM24, MVB12A, MLST8, PCSK4, ITM2C, MIB2, C1orf159, PAK4, TRPC4AP, EHMT2, NKX2-6, ASPNAT, MVB12B, FANCE, DACT1, TRH, TMEM9, RAB40C, STX16-NPEPL1, PUF60, UBE2O, TOP3B, WNT11,
CENPVL3, IRX2, TMEM161A, FBXL12, ZNF467, ATP6V1G2, PDXP, CYFIP2, RTKN, CRTC1, VARS2, TBX2, BAG6, RHBDD2, ATP1B2, COX6A1, GGA2, CHCHD6, ZC3H3, PPFIA4, PCDHB8, CYTH2, NFRKB, CCDC8, ZNF74,
PIK3R2, CCAR2, KAT2A, ACSF2, NAP1L3, CREM, RUSF1, BNIP3, PGAP6, FBH1, ADCK5, ZNF837, SHD, KIF26A, RNPS1, SCMH1, GBA2, TGIF2, WDR18, ADAM11, AGAP3, MBD1, ANKZF1, TRAPPC6A, LRRC61,
CHERP, SLC26A6, MARK4, LRCH4, ATG4B, PRDX2, MED29, MIF, RXRG, FNTB, EIF4EBP1, NELFA, SIN3B, ANO8, ARMCX6, TAB1, ZNF692, KATNB1, KIFC2, MGRN1, LTBP1, PPP1R26, MUM1, SPPL3, ARPC1A,
RAB11FIP3, LARS2, XKR8, SLC30A3, LLGL1, GTPBP3, EIF4H, PCED1A, PGK1, ARHGEF4, LRRC14, GTF3C1, ARF1, SEC24C, PBX4, WFIKKN1, JUP, SIRAL2, IGSF3, BBS1, BCAR1, SEPTIN9, FBXW9, SMAD6, MTCH1,
FOXRED2, PSAPL1, GRIA4, ZNF444, KNDC1, MEGF8, CUL7, RCSD1, PCDHAC2, ERF, CACHD1, TMEM163, CDK9, SH3GL3, KCNQ5, SF3A2, RGS12, SCRN2, ATAD3A, DDR1, NME4, CPS1, ADAT3, KCNH7, NELFCD

Transcription factor: SREBF2 (sterol regulatory element binding transcription factor 2)
